Relations of Homo sapiens HDAC8 in curated interaction databases, through Pathway Commons

HDAC8 interacts with ACTA1 (BioGRID) [PMID 15772115]; ADD3 (IntAct/BioGRID) [PMID 23752268]; CBFA2T3 (BioGRID) [PMID 11533236]; CHCHD3 (IntAct/BioGRID) [PMID 23752268]; CPNE3 (IntAct/BioGRID) [PMID 23752268]; CREB1 (BioGRID) [PMID 19070599]; CROCC (IntAct/BioGRID) [PMID 23752268]; DCAF1 (BioGRID) [PMID 26679995]; DDB1 (BioGRID) [PMID 26679995]; ESRRA (BioGRID) [PMID 20484414]; H3-4 (BioGRID/HPRD) [PMID 10926844, 21499270]; H3C1 (BioGRID) [PMID 10926844]; H3C10 (BioGRID) [PMID 10926844]; H3C11 (BioGRID) [PMID 10926844]; H3C12 (BioGRID) [PMID 10926844]; H3C2 (BioGRID) [PMID 10926844]; H3C3 (BioGRID) [PMID 10926844]; H3C4 (BioGRID) [PMID 10926844]; H3C6 (BioGRID) [PMID 10926844]; H3C7 (BioGRID) [PMID 10926844]; H3C8 (BioGRID) [PMID 10926844]; H4C1 (BioGRID) [PMID 10926844, 21499270]; H4C11 (BioGRID) [PMID 10926844, 21499270]; H4C12 (BioGRID) [PMID 10926844, 21499270]; H4C13 (BioGRID) [PMID 10926844, 21499270].
HDAC8 interacts with H4C14 (BioGRID) [PMID 10926844, 21499270]; H4C15 (BioGRID) [PMID 10926844, 21499270]; H4C16 (BioGRID) [PMID 10926844, 21499270]; H4C2 (BioGRID) [PMID 10926844, 21499270]; H4C3 (BioGRID) [PMID 10926844, 21499270]; H4C4 (BioGRID) [PMID 10926844, 21499270]; H4C5 (BioGRID) [PMID 10926844, 21499270]; H4C6 (BioGRID) [PMID 10926844, 21499270]; H4C8 (BioGRID) [PMID 10926844, 21499270]; H4C9 (BioGRID) [PMID 10926844, 21499270]; HNF4A (BIND) [PMID 14988562]; HNRNPH1 (BioGRID) [PMID 26760575]; HNRNPL (BioGRID) [PMID 28611215]; HSP90AA1 (BioGRID) [PMID 16809764]; HSPA4 (BioGRID) [PMID 16809764]; MDC1 (BioGRID) [PMID 14578343]; MDM1 (IntAct/BioGRID) [PMID 23752268]; MME (IntAct/BioGRID) [PMID 23752268]; NUP98 (IntAct/BioGRID) [PMID 23752268]; PPP1CC (BioGRID) [PMID 19070599]; PRKACA (BioGRID/HPRD) [PMID 12082111, 14701748]; RTN1 (BioGRID) [PMID 19140693]; RUNX1T1 (BioGRID/HPRD) [PMID 11533236]; SEC16A (IntAct/BioGRID) [PMID 23752268]; SMC1A (IntAct/BioGRID) [PMID 23752268].
HDAC8 interacts with SMC3 (IntAct/BioGRID) [PMID 23752268]; SMG5 (BioGRID) [PMID 16809764]; SMG6 (BioGRID) [PMID 16809764]; SNX27 (BioGRID) [PMID 34315543]; STAG2 (IntAct/BioGRID) [PMID 23752268]; STAT3 (IntAct) [PMID 25321483]; SVIL (IntAct/BioGRID) [PMID 23752268]; TP53 (IntAct) [PMID 17721440]; TPM3 (IntAct/BioGRID) [PMID 23752268]; TPM4 (IntAct/BioGRID) [PMID 23752268]; UBE2M (BioGRID) [PMID 28581483]; UBXN1 (BioGRID) [PMID 26389662]; XPO7 (IntAct) [PMID 29748336]; ZRANB1 (BioGRID) [PMID 35944360]; ZSCAN2 (IntAct/BioGRID) [PMID 23752268].